# Abnormal Epididymal Fat Pad Morphology MP:0006319

Organism: Mus musculus
Source: Enrichr library MGI Mammalian Phenotype Level 4 2024
Set type: genes associated with a phenotype
Resource: http://www.informatics.jax.org/

Genes (31):
Ace, Adrb2, Agpat1, Agtr2, Apoe, Brs3, Bscl2, Cbl, CCL13, Cebpd, Hsd11b1, Klf3, Lep, Lepr, Lgr4, Lpin1, Ncoa3, Pik3r1, Pparg, Prdx3, Prdx5, Prxl2a, Ptpn11, Pttg1, Serpine1,
Sra1, Trib1, Trp53inp1, Ucp3, Unc5c, Vgf
